Organism: Homo sapiens
Source: Harmonizome dataset COMPARTMENTS Experimental Protein Localization Evidence Scores (part 2 of 2)
Set type: cellular component
Association: protein-cellular component associations by integrating evidence from experimental studies
Measurement: association by data aggregation

Genes, continued:
PIK3R3, RBKS, NCAM1, TICAM1, CGN, SLC71A2, REEP4, CECR2, SREK1IP1, ARL6IP6, ARL6IP5, ARL6IP4, FER, SEC31A, UBOX5, PDGFA, SQLE, SPTLC2, SPTLC1, DGAT1, GATAD2B, NDUFAF4, SZT2, CHAF1B, TIMM50,
SYTL5, SYTL4, SYTL3, SYTL2, MTRR, IFT38, IL10RB, MSL3, DNAJB2, ECD, IPPK, CIB2, CIB1, CELSR2, LRRC39, MFN1, SVIL, FCAR, FLCN, THEM6, PTPN6, PTPN4, C10orf90, AGBL5, AGBL3,
EVI5L, PSMA1, SLC7A6OS, GUCD1, ENKD1, AGPAT5, AGPAT4, AGPAT2, FOXO3, ANGEL1, OSTF1, UBR3, UBR1, UBR5, UBR4, CCNC, CCNH, CCNK, NCKAP5, NCKAP1, CDC25B, CDC25A, LRIG2, LRIG1, A1CF,
CLPTM1L, PIAS4, PIF1, SDHA, SMG7, SMG6, SMG8, GRWD1, SLC66A2, IFNE, GMIP, CAPZB, AHSA2P, TOMM5, GLMN, GSTO2, GSTO1, TTC33, TTC32, TTC31, SKIC3, TTC36, TTC38, GEMIN8, GEMIN5,
KRABD3, MLKL, KIF18A, KIF18B, EIF3J, EIF3L, EIF3M, EIF3A, EIF3B, NOL11, BARD1, UBTD1, TUBD1, SDSL, DBF4B, DNAJB9, DNAJB6, RNF149, RNF141, RNF145, RNF146, NENF, SAE1, PPP1R3B, NTAN1,
INPP5B, INPP5J, MSANTD2, VPS37C, VPS37A, HOMEZ, CASK, ADAM23, ADAM22, CBR3, ANXA5, ANXA4, MEST, SASS6, CPT2, PYGB, PFAS, PMS1, PMS2, OSER1, SLC19A2, SLC19A1, MED12L, NXF1, FAF1,
PGM1, PGM3, CDC20, LIN54, PPP1R12A, PPP1R12B, MAP3K21, TAS2R42, KCTD3, KCTD6, KCTD4, PXN, UPF3A, UAP1L1, ZFYVE16, MMP16, MMP10, ZC2HC1A, MMACHC, TCN2, SCLT1, CPOX, ALG14, RIOK3, RIOK1,
PFN1, IL32, IL33, HMBOX1, COX14, ERAP1, RIGI, DDX59, DDX52, DDX50, DDX51, DDX55, GATB, EGLN1, DNAH6, DNAH5, GPR17, HSD17B10, FAAP100, C17orf75, GNB5, CKAP2L, CDCP1, GTF2A1, IL18BP,
RPE, CSTF3, BPTF, SOX30, CLNK, CDC14B, CDC14A, SS18L2, UCHL3, ZNF404, ZNF407, ZNF408, PRELID1, FAM171B, PPP6R2, PPP6R3, PPP6R1, FLNC, SETD1A, SETD1B, SIAE, LANCL2, LRMDA, HNRNPH3, DPH6,
DCAF13, DCAF10, DCAF16, PAPSS1, TRMT10C, SLC35E1, UROS, HMMR, RPRD2, KLHL20, KLHL23, PSMD9, POLI, GGH, CHRDL2, C2CD2L, CDC23, SGMS1, PRC1, LMCD1, ZNF641, GTPBP10, AFG2B, ZNF394, ZNF395,
ZNF397, POPDC3, SPIN4, SPIN3, IFT57, DDAH1, CRELD1, ARL4C, GLE1, JAM3, GALNT6, KIF17, NLRP2, PSEN2, WDR26, WDR25, KIF1B, ZFP30, PGGHG, CRYBG2, LOXL2, SPATC1L, LAS1L, SLC25A22, SLC25A26,
SLC25A24, SLC25A25, COPB1, COPB2, POGLUT3, ABHD18, CFAP299, HPF1, PSTPIP2, POFUT1, SNX17, SNX16, SNX15, SNX14, SNX11, SNX19, ICAM5, ICAM1, CTDSPL, SMTN, TMEM87B, ZNF619, MAP4K1, MAP4K3, MAP4K5,
NRG2, EIF4EBP2, NUMB, PSAT1, SLFN5, RBM15B, PXK, SPINT1, KHK, MSRB1, NXN, EPSTI1, OTX1, ZFC3H1, STAG2, STAG1, STN1, EEF1B2, BRAP, LCA5L, NELFB, IRX1, CLEC2D, IQSEC1, GPRASP2,
APOA1, XPO1, XPO6, XPOT, GIT1, GIT2, SPARC, DBNDD2, DBNDD1, NFRKB, BMERB1, OPHN1, SLIT2, LYPD6, QTRT2, TBL2, PDE8B, DBT, ASTE1, MED1, MED4, CCDC90B, TCF4, TCF3, PPP5C,
MDN1, AMPD3, AMPD2, UTP18, TET1, RUSF1, TEDC2, TMEM52B, PRDX6, PRDX5, PITX1, AXIN1, CSTB, CD38, ZFR, R3HDM1, ACADS, SEC16A, ACADL, SUCO, NFE2, ZC2HC1C, AMIGO3, FAM199X, ADAMTS10,
PLCE1, DEF8, GALT, GALE, ALDH1A3, CD22, EYA4, EYA3, EYA2, MAFK, IGFN1, CTIF, GPRC5B, RHOA, KMT5C, SMC4, OGFOD1, OGFOD3, ZNF480, ZNF484, ZNF487, TRAF1, TRAF2, TRAF3, TRAF5,
TRAF6, ESD, METTL16, METTL14, RIOK2, NPR2, TMEM184B, TMEM184C, POLR1B, POLR1C, POLR1D, DUS1L, POLE2, HOXB9, HOXB6, DYRK2, NR2F1, ELL3, ELL2, EIF2S1, EIF2S2, TMEM222, DCTPP1, DHRS7, DHRS4,
DHRS1, NABP2, DHRSX, TPO, SNAI1, OSBPL11, CFAP68, EN1, ENG, FBRS, FAM81A, SET, SUGP2, COL25A1, ELMOD3, FEM1B, METTL21A, PFKFB2, PPP4R1, TMED10, LTBR, MAP3K8, MAP3K9, MAP3K2, MAP3K3,
MAP3K1, MAP3K7, MAP3K4, SMCO4, SETD9, SETD2, SETD6, PSRC1, PRSS21, ABRACL, FLACC1, SRPRB, WAC, MAST2, WAS, GALK2, FARSB, FARSA, IL23A, TLN2, TLN1, STRN, NTMT1, SECISBP2, RNASEL,
CCDC83, CCDC86, ZNF567, ZNF566, FAM161B, STYXL1, TOP2B, TOP2A, FGF5, FGF3, FGF2, CMSS1, OLFML2A, SDC1, SDC2, SDC4, SGCG, SGCB, SNRNP70, XYLB, DGKZ, IDH3G, DGKH, DGKI, DGKD,
DGKE, ZNF169, TXNDC15, TXNDC16, ZNF160, IQCB1, NPL, LHX1, VEGFA, RHEB, EMC8, EMC3, COL2A1, ARID5A, AARS2, MEAK7, EXOC3, EXOC1, EXOC6, EXOC8, ANK2, CENPF, CENPE, SSH1, CENPV,
CENPU, CENPT, MIF4GD, TRIB2, TRIB3, DHX30, DHX34, DHX37, CABIN1, ZNF768, MYO9B, MYO9A, EZH1, EZH2, RAVER2, ABCC1, BOLA1, NDUFB5, NDUFB4, STAP1, ANKRD45, ANKRD44, MRRF, PHB1, KANSL3,
KANSL1, SENP7, RBM39, MDFI, CARD19, ZNF30, SHOC1, SH3GL1, ITPRIPL2, UPP2, CYBRD1, SPAG1, SLC2A10, POFUT4, GAD1, MTHFD2L, DNHD1, ARHGEF28, P4HTM, DSCAM, UBASH3B, SPRING1, C12orf43, NOPCHAP1, TDO2,
IL18R1, CFAP58, CFAP54, CFAP53, MANF, CBL, PRDM1, NPDC1, HIC1, RXRA, CCNYL1, ABCA7, NBEAL1, HARBI1, EFNB2, ZC4H2, TSNAX, VLDLR, FTSJ3, FTSJ1, DERL1, DERL2, TIMM29, BRME1, FBN2,
ZBTB26, MIR3124, GMPPA, RAD50, ILRUN, RNF38, INTS1, MYL5, XTBD1, NCEH1, MPP1, MPP7, PALS1, MPP4, MYLK, PPRC1, FNDC3A, FNDC3B, CORO2B, CORO2A, CCDC138, STK33, STK36, PHF5A, DNAAF5,
CLEC16A, PLXNA1, PBDC1, ASNS, MAP2K3, MAP2K2, MAP2K1, MAP2K6, MAP2K5, BORA, CSNK2A1, KDM5A, DEMA1, IFT122, ETV3, ETV7, ETV6, IKZF5, WIZ, BRPF3, BRPF1, LUZP6, SPR, SPN, SP4,
ATP2A1, FBXL17, FAM169A, SDK1, SDK2, THSD4, RETREG3, RETREG2, RNF114, MTCL1, SPHK1, PRELID2, BEGAIN, XPA, ATG4C, ATG4A, HMG20A, DPYSL3, RSPH1, DENND4C, ITGB1BP2, RAC1, GARIN1B, GARIN1A, UXT,
CLCN7, CLCN6, DNAJA2, DNAJA3, DNAJA1, DNAJA4, UTRN, CYREN, MRPL23, MRPL22, RNF130, RAPH1, RNF138, GID4, TSHZ3, GID8, MYO1D, MYO1C, MYO1B, ANAPC13, BCR, CTPS2, CEP57, NEMF, LGALS3,
NMB, TRNT1, MYO10, LPGAT1, ILKAP, TAX1BP1, ZFAND6, ZFAND5, ZFAND3, ZFAND1, LGTN, SLC39A13, SLC39A10, SLC39A14, EIF1AD, SMAD4, EVI5, MICAL2, BMP6, MTURN, TERF2, RASSF8, RASSF1, RASSF3, RASSF4,
CHD3, CHD2, CHD4, CAP1, TTC5, TTC4, TTC3, CAPS, CAPG, MPG, PRDM10, MPL, QRSL1, CYRIB, RMI1, CORO6, REPIN1, KLHDC8B, IL6ST, SBF2, DBN1, LMBRD2, PSTK, PHPT1, NOVA1,
CFAP263, PPP1R7, CAMSAP2, PPP1R2, ACAT2, OR8S1, TPCN2, CMTR2, SLC37A3, CDK19, SLC37A4, CDK12, CDK17, CDK14, BFSP2, BFSP1, FAM216A, MMP24, B3GNT5, TSFM, DAAM2, YIF1A, MRPS34, TBC1D5, CNOT6L,
FAXC, CSKMT, PTK6, PRKAA1, ITGB3BP, ATG16L2, DDX23, DDX20, ZNF155, RAB3IP, TRUB1, TRUB2, PARD6B, MTNAP1, NCBP3, STOML2, STOML1, TIMM8A, NT5C, NT5E, INSYN1, CCDC32, TMEM200C, LBX2, GNAL,
GET3, FST, METTL25B, PLEKHM3, GPRIN1, SLC44A2, MSI2, MSI1, ENGASE, C1D, COQ9, C1R, COQ3, TPX2, WWC3, GPR107, SMDT1, RNF8, RNF7, RNF5, LRRC69, LRRC63, SIRAL2, SIRAL1, MISP,
ACTR6, ACTR2, ARRDC1-AS1, RAPGEFL1, KHDRBS2, CBY2, WNT8A, HIPK3, HIPK1, LEMD2, LARP1, LARP6, LARP7, CDKN1B, CDKN1A, TMEM123, SLC35B4, PELP1, ZC3H7A, S100A3, S100A2, LONRF3, LONRF1, SINHCAF, ANKRD11,
ADAT1, TUSC2, URB2, SEC24C, SEC24B, COPZ1, RUVBL2, NUDCD2, NUDCD3, NUDCD1, GMNN, ZNF341, ZNF346, NUDT13, NUDT17, NUDT18, NUDT19, STX8, IFI6, STX3, STX2, STX5, STX4, STX6, RPS3A,
LGI2, DRG2, LRSAM1, PHYKPL, GNPTG, TBC1D22A, NKTR, TMEM143, KIF2C, KIF2B, ENSA, BRCA1, KIF24, KIF23, KIF22, TASOR, TASOR2, CCDC38, CCDC34, PDZK1, GTPBP3, TIPIN, PLK1, C8orf74, KLHL28,
PCGF1, PCGF3, MAGED2, ATP8B2, ATP8B1, STC1, ZBTB38, ZBTB33, ZBTB37, SMC1A, TRIM44, TRIM41, NRDC, AURKAIP1, PFDN1, PFDN2, PFDN5, MTHFS, DDOST, MCOLN1, CCDC144NL, RTN4R, MON2, HMGN5, HMGN2,
EFTUD2, ERLIN1, NUDT16L1, ACT, CPSF7, MAD1L1, TTLL5, TTLL4, TTLL9, HYCC1, HYCC2, NOA1, CCNE1, GCC2, TBC1D8B, DAB2IP, PSME3IP1, TRDN, MCC, FERMT1, ZNF354A, DNAJB11, SAXO6, MDM2, WDR90,
SGO1, BMAL2, CD68, SHCBP1, C14orf39, NOC4L, PKN2, CSNK1D, ISCU, EHBP1L1, GLIS3, DCP1B, USP13, SMIM7, UQCC5, SMIM8, SREBF2, SREBF1, OXCT1, ZNF320, MTA3, SLC28A3, GPR183, DIMT1, POLR3GL,
PARP12, PARP10, PARP11, ZNF451, WSB1, MOGAT3, RPS6KA1, RPS6KA4, RPS6KA5, FTCD, GANAB, SPNS1, ACTL7A, HEXD, ERMARD, CA13, CA11, RAB23, RAB25, RAB26, UBA7, PPP2R3A, NQO2, ARRDC2, KIAA0930,
RABGAP1L, ELK3, ELK1, ELK4, CEP97, TRAF3IP2, C1orf21, TMEM214, COX10, TMEM218, UQCC6, ALCAM, FBXW9, FBXW4, FBXW7, YKT6, TJP2, TJP1, RHPN2, TUB, TOR1A, TOR1B, CHCHD1, INIP, PNKP,
PNKD, KAT5, KAT7, PNRC1, GAPDH, RPUSD1, ZFAT, ZNF613, ZNF614, SLC3A2, CAMK1D, TRMO, RDH14, C2orf80, ASPRV1, NALCN, ZSCAN25, TDRD5, WDR55, WDR54, MBTPS2, EIF4G3, WDR59, MACIR, MFSD6,
USP54, USP53, ZNF518B, TGFBRAP1, B3GALNT2, TACC2, JDP2, ZNF557, ZNF551, ADRM1, RPL26L1, RPL38, RPL36, RPL34, ATF5, ATF4, ATF3, PLPP2, BUB1B, CTTNBP2, PPWD1, MDFIC, STK4, SNRNP25, ANKS6,
SENP8, SENP6, SENP2, SENP1, BHLHE40, GFPT1, ECHDC3, SLC2A13, SARS1, HERPUD1, TRA2A, BRMS1L, DNTTIP1, TSC22D2, MYORG, CD2BP2, KATNA1, ADAMTSL1, ADAMTSL4, HSBP1L1, CA9, KNSTRN, IRS1, AMD1, FGFR4,
FGFR2, DCTD, THRSP, GCKR, UBE2H, UBE2K, NAA15, NAA10, UBE2F, UBE2Z, UBE2S, UBE2T, LIPT2, HDHD2, PDE3A, NDUFA8, BIRC5, BIRC3, EIF6, ANKRD16, ANKRD17, ANKRD12, ANKRD10, MEA1, CRY2,
SUSD1, KATNIP, HAUS7, HAUS2, HENMT1, TNFAIP6, TNFAIP3, DTX3L, SDCBP, LMBR1, ANKRD34C, CSE1L, MARCKSL1, UNC45A, UNC45B, VPS8, ARHGEF11, ARHGEF12, ARHGEF17, ARHGEF18, GPLD1, SLC39A1, SCAF1, TMEM63B, RBM7,
RBM3, CAD, COA5, COA4, COA6, COA1, ARSF, ARSA, CA6, UFC1, FBLN7, CYLD, ACP7, ZNF184, ZNF181, ZNF180, ZNF189, MOAP1, ZNF236, ZNF235, TRAM2, TGFB1, MTERF3, MTERF4, VAMP4,
VAMP7, VAMP8, TGFBI, VRK1, VRK2, CRYL1, NR2C2, FAM184A, HSPH1, SLC23A3, GIMAP8, MYOM3, FBXO5, FBXO7, FBXO8, MYEF2, DNAJC1, CORO1C, WASF2, MIDN, HECTD2, HECTD4, LZTFL1, RALGAPA2, KCNMB3,
PNCK, NPRL3, NPRL2, SIRT2, SIRT1, SIRT7, SIRT5, KDM6A, NAGK, PGAP3, MFAP3, MFAP1, OFD1, HBS1L, GYPA, GYPC, SNAP25, SNAP23, LITAF, SNAP29, SFXN5, SFXN2, SFXN1, CCT3, CCT4,
CCT5, STAG3, SWI5, ASPA, CIITA, ASPN, ASPH, LDLRAP1, ATN1, LRRC2, TOB1, TNIP2, LBP, LBR, ACIN1, TSEN15, SNX3, SNX7, SNX5, ORAI3, FABP7, FABP4, FABP5, FANCD2, NEU3,
MED15, MED16, MED18, HMGA1, SLC30A5, SLC30A7, SLC30A6, EML1, CNN3, CHAC1, XKR9, EIF5B, SH3BGRL2, COPRS, FNDC7, OLFM2, DRAM2, RPL13A, BCL7C, BCL7B, APEX1, KMT2A, CLEC11A, RPP38, RO60,
TCHHL1, NNT, RPP30, FDPS, DENND5B, DENND5A, TNC, ARMC6, LRG1, PML, ARMC1, MRM1, MLST8, CEP152, CHGA, CEP20, SIGLEC8, NCBP1, NCBP2, PROCA1, NT5DC3, CBLB, ZNF44, PNISR, LILRB5,
PPTC7, NOL8, NOL6, OLIG2, OLIG3, CDC42, YLPM1, PRL, C6orf52, DLD, NUDT1, NUDT2, COL16A1, LARS1, MEF2B, MEF2A, LCORL, RPLP0, CFAP20, SLC16A2, ARHGAP33, ARHGAP39, TAOK3, TTN, SLC15A1,
SLC15A4, SLBP, HIF1A, ABCF3, ABCF2, PJA1, PRKAB2, PRKAB1, PAX8, LRCH4, LRCH1, LRCH2, MBD3L1, PDE7B, DSG2, ZNF106, RALGAPA1, LRRC37B, RCSD1, TMEM266, PEX19, PEX10, PEX14, CALN1, CBARP,
C19orf25, PLEKHJ1, CRMP1, RNF41, DCUN1D1, DCUN1D2, DCUN1D3, DCUN1D5, IL17RD, IL17RA, AVEN, TES, RPS19BP1, ALS2, LRRC57, LRRC58, CCDC146, CCDC149, CCDC148, MT-ATP8, FAM3A, OSBPL8, OSBPL9, OSBPL2, OSBPL3,
OSBPL7, ERMP1, CCBE1, LMO7, ATPAF2, ATPAF1, LARS2, ZNF75A, PSMC1, PSMC3, PSMC4, PSMC5, MARCHF1, CDKN2B, WT1, HCCS, RIPOR1, ACCS, EHHADH, FREM2, PID1, GSKIP, TIAM2, GFOD2, GFOD1,
KATNAL1, ATG10, ATG13, ATG14, FRMD8, VSTM2L, FRMD1, GLCE, GSTM2, GSTM3, RCHY1, CPT1A, TPST1, MCM5, DUSP14, DUSP16, DUSP10, MCM9, SQSTM1, EPC2, IFT25, CFAP276, DRC2, CCDC61, CCDC62,
CCDC68, SH2D5, APLF, SLC25A42, SLC25A43, SLC25A45, SLC25A48, OTULINL, ANKEF1, PDZD8, UST, CABLES2, PACS1, SBNO2, SBNO1, RNF166, ARK2C, RNF169, ZBTB40, ZBTB41, ZBTB43, ZBTB44, ZBTB45, ZBTB48, TREX1,
FDXR, MRPL55, MRPL51, MRPL52, MRPL53, DRC9, IQCE, IQCH, WDTC1, FDX1, DSTYK, NF1, ATXN7, ATXN1, STRIP2, LASP1, MICALL1, PEAR1, MREG, EBAG9, EEFSEC, SCARB2, NIBAN1, MYBPC1, SPRY4,
SLIRP, DYNC1H1, CCNB3, TPD52, ARMH1, GBF1, BICC1, DDT, LAMC2, LAMC1, RWDD4, PCBD1, RIMBP2, MTSS2, MDH1, PDRG1, EMC10, CASP4, CASP3, CASP9, DOLPP1, AKT1, KRT23, KRT20, KRT24,
PNMA1, SRP19, ASPM, NCF2, UNC13B, OSGIN2, OSGIN1, C17orf58, MAP7D3, MAP7D2, MAP7D1, CRACDL, IFNAR1, IRAK1, IRAK4, SMARCD1, CEP295, ACVR1C, SERPINE1, SOX17, PDLIM4, PDLIM5, MCCC2, ZDHHC1, TNK2,
ZDHHC5, ZDHHC9, TTC39A, HES6, CAPNS1, CDC123, DYNC2I1, GPR156, GPR158, RPTOR, PPFIA3, SLC25A3, KPNB1, RTN2, RTN3, IER5, SLU7, ZNF462, CYB561D2, HUWE1, PKP3, PKP2, PKP1, BUD23, ANTKMT,
TMT1B, EYS, MIR4273, ELMO3, MBLAC2, ATXN7L3, ATXN7L2, RAB13, RAB1A, RAB1B, BORCS7, CATSPERQ, TMEM245, LSM7, LSM1, DCBLD2, TPBG, MYRF, MIIP, PCDHB4, INSM2, RPAP1, NAXE, TMTC3, TMTC1,
OCEL1, GAL, GAK, SUV39H2, CPNE3, SCO2, NDST2, ZNF668, ZNF669, GFRA3, ADAMTS15, SLMAP, LNX2, IFT74, SNX9, SYDE1, MCEE, PDIA6, PDIA5, PDIA4, TSGA10, MUC1, TSG101, ATE1, C4orf46,
NICOL1, FGL1, FGL2, CXXC5, MAGEA1, HOMER1, FIP1L1, HOMER2, THAP2, THAP3, THAP5, THAP6, THAP7, C3orf52, TRIM11, SCMH1, EPS8L1, EPS8L2, YOD1, CROCC, LACC1, TXNDC9, TXNDC2, TENT5A, PRMT9,
PRMT7, TMEM176A, CD207, CX3CL1, UMPS, DHDH, DHX57, BLOC1S4, NUP50, GCDH, PRICKLE1, PRICKLE2, PRICKLE3, PRICKLE4, CCNJL, SLC16A14, VEZT, HAVCR2, CREBL2, PLIN3, SMAP1, SMAP2, CYTIP, TMEM120B, THAP10,
NEK11, TYW2, FLYWCH2, ANKRD27, ANKRD24, TRIM33, TRIM35, ADM, KALRN, JUNB, JUND, MOCS2, TANGO6, ATP5MJ, ASPDH, PTX3, ADISSP, N4BP1, N4BP2, HEATR4, HEATR3, HEATR1, FUCA2, IKBKB, IKBKE,
DYRK1A, IMPA1, PLAGL2, METRNL, SLC46A3, SERPINA10, H1-10, SDR9C7, H1-0, FIGNL1, COBL, PNPT1, ALOX12, INPPL1, ALKBH4, COQ8B, ADCK5, ADCK2, ADCK1, LMAN1, PRPF39, ZNF207, ZNF205, IDH2, SIK1,
SIK3, SIK2, DUS3L, QARS, RAB9A, CUTC, ADGRE5, IFITM1, ATP11B, COQ10B, TRO, SLC26A6, POM121C, LRRC8D, LRRC8A, SACK1H, BMF, NPM3, NEK1, TMEM25, AP5S1, GIP, SCGN, BNIPL, PAICS,
VWA5B2, VTA1, PUS7L, BNIP2, NAB1, AKAP13, AKAP10, SKIDA1, WDR83, WDR89, JAG2, JAG1, AJUBA, USP28, DEPDC1B, USP21, USP20, ADAMTS6, CCSER2, ARHGEF3, CDH1, CDH3, CDH4, RFESD, C1orf52,
C1orf50, PGBD1, ECSIT, JTB, SUPT6H, DOP1A, ZNF500, ZNF503, NUAK1, NUAK2, FGD4, FGD1, FGD3, KEAP1, TSLIG1, POLA2, POLA1, FBRSL1, MEGF9, MEGF6, ARK2N, ZBTB5, ZBTB4, CARD10, CARD17P,
GLCCI1, SLC6A1, SLC6A9, SLC6A8, FMNL2, FMNL3, MAPRE3, MAPRE2, NR1H4, OBI1, MED28, MED21, MED20, MED27, SEPTIN5, SEPTIN7, SEPTIN3, TRIAP1, PARP8, PARP6, PARP2, MPST, ALDH7A1, YES1, STAM2,
ZCCHC9, ZCCHC2, RENBP, ARID3A, NECAB2, NECAB1, RAE1, NELL2, BTN3A3, ZNF740, ZNF749, YTHDC1, YTHDC2, GCLM, GRHL1, GCLC, WIPI2, PKDCC, NYAP2, ATP6V1D, ATP6V1F, ATP6V1A, DTL, ATP6V1H, RAP1GDS1,
IL11RA, RBM11, RBM19, SUCLA2, RELL1, ZNF18, ZNF16, RRN3, NFE2L2, H2BW2, P3H1, ARAP2, STK17B, ZC3H11A, CYB5R2, CYB5R1, TGFBR3, MLLT10, BCAR1, BCAR3, CD99, CYB5R5, C6orf62, SOX2, SOX4,
LURAP1L, INHBB, MIMS1, MIMS2, OSBPL1A, CRTC1, CRTC3, SDHAF3, SDHAF4, SMARCAD1, PRTFDC1, CD4, CD9, NUSAP1, PCOLCE2, AACS, NR1H3, BAZ1B, ABCC8, ABCC9, ABCC4, ABCC3, ZZEF1, PTMS, BTN3A1,
DNM2, MRPL58, ZNF282, ZNF281, RCOR3, TIMM23, ELF1, ELF2, ELF4, MICOS13, SLFN11, CFL2, SLFN13, PLEKHG2, RNF14, RNF17, RNF10, CAMK1, CAMK4, STK40, TPRN, COL4A1, HLCS, COX4I1, CCDC117,
MCM10, SIX4, SIX1, UQCRC2, UQCRC1, RETSAT, GGCT, KDM3B, EIF2B4, EIF2B5, EIF2B1, MAB21L4, IFT140, TMEM144, TMEM141, RTKN2, FAM32A, ZMAT1, ZMAT2, ZMAT5, TARS1, PSMA6, MBNL1, MBNL3, MYCBP,
HABP4, NDRG1, NDRG2, NDRG3, NDRG4, SRSF5, SRSF4, SRSF1, SRSF3, SRSF9, CISD2, CLNS1A, ZNF580, ZNF582, ZNF589, ZER1, FHIP2A, SRC, ZNF329, SRM, EIF2AK1, EIF2AK2, TIMCC, SLCO1B3, TIMM17B,
PIGB, PIGG, PIGL, PIGN, PIGO, NEMP1, PIGQ, PIGR, PIGX, NTRK2, NTRK3, SAP18, ATG2A, NHP2, TPRKB, MIR1273D, TMA7, TALDO1, CRY1, MLH1, WEE2, AKAP5, AKAP7, EIF2A, CETN3,
PCLO, UCK1, PHRF1, FSIP1, DNAJC5, DNAJC6, DNAJC7, DNAJC3, SORT1, RNF157, SPAG16, SPAG17, PMPCA, NEO1, P2RY2, GUK1, MTCL3, TCP11L1, TCP11L2, ANGPT4, TAOK2, SLC22A14, NSMCE1, SERGEF, ARHGDIB,
TOP1MT, TANC1, CES1, CES2, SAC3D1, RAET1E, ERBB3, SMPDL3B, SELENOS, SMPDL3A, TRANK1, PKNOX1, PKNOX2, MED13L, VPS45, VPS41, BCAP29, GMEB2, RRP36, SZRD1, BLMH, KLF17, GBE1, NDUFS2, NDUFS3,
NDUFS4, NDUFS8, ZRANB1, ATP9A, CLTC, PCOLCE, NKX3-2, CPNE5, DNMT3B, SNRPC, ZDHHC17, ZDHHC16, ZDHHC13, NCAN, ESPL1, DDX49, ZNF174, ZNF175, DDX43, PTER, DDX47, DDX46, PTEN, ELAVL1, LSM14B,
SPSB3, HINT2, HINT3, PLEKHO2, E2F4, ZDBF2, SNORA25, IZUMO4, CTBS, ARFGAP3, RMC1, IFI27L2, ZNF436, RALGDS, TM6SF1, ACTL8, TXLNA, FEZ1, FEZ2, IL12RB2, ATP6AP1, ATP6AP2, ACOT8, ACOT9, ACOT7,
RBBP9, RBBP8, RBM34, RBBP5, RBBP4, NARS1, GSPT2, GSPT1, MIER2, TENT4A, TENT4B, LRBA, TOLLIP, PPP2R5C, LCMT1, HYI, MPRIP, THUMPD1, THUMPD3, CHORDC1, PXDNL, AFDN, MLLT1, MLLT3, SYNJ1,
PCDHA1, IL15RA, LYRM7, OAS1, UBAP2, CDC6, CDC7, DDX60L, TMEM98, TMEM97, KLHL38, PEX3, PEX5, PEX6, GNAI2, ACHE, POMK, RPS11, PLCXD2, TSSC4, EIPR1, RRAGA, RRAGC, RRAGB, PTPRF,
PTPRC, PTPRA, DNAAF19, IFT27, IFT22, RNASEH1, DMP1, RC3H2, IFIT1, ZFP28, WDR35, DYNC2I2, EIF4A3, EIF4A2, KCNC4, GIGYF1, GIGYF2, TLE1, ABITRAM, AUNIP, TFPT, TFPI, CARINH, RIMOC1, FAAP20,
BRD10, LTBP1, CRAT, LRWD1, MBD1, MBD3, REXO2, REXO4, SLC25A12, CCDC12, ZNF280D, STAR, COX6B2, CLDN2, CLDN4, IRF3, IRF1, IRF8, SNX20, SNX27, RUNDC1, DDX19A, TRIM68, UNG, TRIM65,
TRIM66, TRIT1, NRF1, LCAT, ARAP1, RDX, ACMSD, RAB15, NXPE3, DMTF1, TELO2, TNFRSF14, VIRMA, TNFRSF1A, HPRT1, CHRD, WASL, RHOBTB1, INO80E, INO80C, ERBIN, CXorf38, CCNG1, CCNG2, GCAT,
PDE9A, DAO, DAP, LRP12, BICD2, BBS7, AGL, AGK, PIK3CA, PPP4C, ZSWIM6, ZSWIM7, ZSWIM1, ZSWIM8, MAX, ERI3, HMCN1, BBLN, UTP23, CTH, VPS35L, ARF1, RAB11FIP3, RAB11FIP2, RAB11FIP1,
RAB11FIP5, AASS, CD47, CD46, FAR2, PAK5, PAK2, PAK3, MFSD2A, NUBP2, NUBP1, GAS1, GAS6, SH3PXD2B, LYSMD2, CHPF2, LYSMD1, SMARCA2, SMARCA4, FYB1, FYN, PSAPL1, UNK, CUL9, CUL7,
CUL1, CUL2, C11orf24, ICOSLG, ANXA11, MRPL4, MRPL2, MRPL3, MRPL1, MRPL9, RTKN, CD79B, CBLN3, CERT1, GFUS, RPS6KC1, IDO1, CATSPER2, LRRC8C, SLF2, CIAPIN1, PA2G4, TMA16, NR1I3, ULBP2,
ULBP3, UQCC1, UQCC3, UQCC2, HOXC8, HOXC5, RBMX2, POLR2G, POLR2C, POLR2B, POLR2I, VBP1, ITFG2, TMEM230, PEX39, MSX1, SIN3B, SUMO1, TMCO6, MIB1, UACA, ZIC1, ING5, ING1, SGK1,
ACP5, ACP1, TMEM17, ZNF638, PRSS12, MEX3B, UBLCP1, MTMR4, MTMR3, TACSTD2, FARP2, FARP1, SNAP47, DEPDC1, DEPDC7, DEPDC5, SCYL3, STXBP1, STXBP3, STXBP5, STXBP4, ENY2, HAP1, ICE1, CDK1,
CDK5, CDK6, CDK7, CDK9, HAPLN3, SUPT3H, PRKCI, PRKCD, PRKCZ, RER1, SGSM2, MUL1, PPIL4, PPIL6, CCDC97, CCDC91, ZNF570, ZNF573, ZNF576, SETDB1, SETDB2, GPATCH8, RPL13, RPL18, PDZK1IP1,
FAM162A, TOP3A, ILK, RABEP2, RABEPK, FLT3LG, SNRK, FAM174A, RB1CC1, NSF, GPR180, CENPC, CENPB, MCF2L2, GSE1, CGREF1, BRSK1, TLR4, PLEKHA4, PLEKHA6, TFE3, UBXN4, UBXN1, PLEKHA1, TFEC,
BTBD8, BLTP1, ECI2, ECI1, RTF1, JAZF1, SYVN1, SSBP2, BCL10, ERRFI1, AMZ2, ZNF776, ZNF772, ZNF773, L1CAM, SPRTN, GZMB, MYH11, PPP2R1A, LEF1, MTFMT, NAA38, ATAD2B, PGF, PDE1C,
DYM, IVNS1ABP, SLC45A3, CBFB, CGNL1, EID2, SF3A2, TIFA, ZNF25, ZNF24, ZNF20, ZNF22, TMEM268, SH3TC1, BBS10, RNPEP, RANBP9, CEMIP2, TSPO, ARNT, HDGFL3, PODXL, CAPRIN2, CCNT2, GAREM1,
RUNX2, SLC9A1, SLC9A3, PLCB1, ESR2, EARS2, TBX3, A2M, FAS, HNRNPA2B1, COG3, COG2, COG4, PCBP2, LZTS2, NHSL1, COP1, TRMT6, TRMT5, TRMT1, SEMA3A, SEMA3C, DESI1, ZNF251, ZNF250,
ZNF256, C1QTNF6, CREB3L4, PLPP6, RARS2, PRR11, PRR14, FAAP24, C19orf47, TIMM13, TIMM10, C6orf118, RNF25, RNF26, TAF8, MYOF, CNOT1, CNOT6, MYO6, EAPP, RASAL1, RASAL2, SLC12A6, SLC12A1, SLC12A8,
LRRCC1, CCDC127, CCDC126, CCDC125, CCDC120, ITPRID1, STK24, TCF25, PRR4, KDM4A, CRACR2A, PSME1, TOPBP1, GRHPR, TAGLN2, ZMYND8, NARS2, NUP58, NUP42, GMPS, MIS18BP1, NOP16, TIMM21, CDS1, CDS2,
CDKN2C, THG1L, ZNF512B, FHIP1A, GSS, GSN, ATP2B1, ATP2B3, ATP2B4, PPME1, CTNNBL1, PTPRN2, HSF2BP, AASDHPPT, NFATC3, SORL1, POLD1, POLD2, POLD3, DLC1, NUB1, ID2, ID3, ID1, GLI3,
GLI1, ORC5, ORC2, ORC1, DMKN, C2CD2, OSGEP, BARX2, SH2B3, PLB1, SASH1, ALKBH5, CYB5B, ESRP2, CHLSN, ZMPSTE24, MRPL37, MRPL34, MRPL38, THOC3, THOC2, THOC7, THOC6, THOC5, RNF103,
RECQL5, RECQL4, GTSF1, GON7, NLK, NLN, PHLDB1, PHLDB3, MTMR11, MTMR10, BBX, ELOA, CEP57L1, POR, MON1B, RBM41, RBM42, RBM45, PPM1F, PPM1E, PPM1D, PPM1B, PPM1L, CHEK1, GINS1,
GINS4, ADPRM, ADI1, C9, C3, RMND5A, SH3D19, AP3B1, PPP1CB, ZYX, VSIG10, SANBR, HSDL2, SOCS5, SOCS4, SOCS7, SOCS6, ABHD15, ABHD11, PTS, ARPC3, ARPC2, ERCC6L2, LAP3, RTL6,
HIVEP1, HIVEP2, EOGT, STPG1, PGRMC2, PGRMC1, MINAR1, CMAS, SAMD12, SAMD10, TEX9, POLR1G, ARHGAP17, ARHGAP15, ARHGAP10, STARD7, ARHGAP18, IL7R, PTRHD1, BCDIN3D, TEDC1, HID1, TIMD4, DDX17, ZNF124,
VWCE, ARFIP2, TRIP11, TRIP13, DNAL4, DNAL1, ARMC12, CSTF2T, MIGA1, MIGA2, GTF2E1, GTF2E2, PLEK2, DRC5, OXLD1, MSH2, MGLL, MSH6, COPA, LRRC73, PNPLA7, PNPLA4, PNPLA8, C21orf91, PHTF2,
VCPIP1, PRKRIP1, CCDC102A, CCDC102B, LSG1, HNRNPLL, BRMS1, FOXK2, RFXANK, DPY19L3, PIM2, TMEM117, SLC35A5, SLC35A2, ASIC4, ABCB11, RBPMS, TOX4, TOX2, FYTTD1, TNPO1, METTL1, METTL4, METTL5, HCFC2,
HCFC1, ASZ1, MINDY1, MINDY2, PDPK1, ZNF688, ZNF687, IL16, NCAPD2, CCDC88C, ZNF358, SRGAP1, SRGAP2, DLK1, SMC3, SMC6, RCC1L, GRIPAP1, TTC7B, HNF1B, HNF1A, ANKRD13D, PTK2B, MKLN1, PROM1,
TXNRD2, TXNRD3, DUSP18, CRYBG1, FAM107B, IQGAP1, IQGAP2, IQGAP3, ZG16B, POU2F3, POU2F1, RNF187, RNF181, RNF180, ZBTB20, ZBTB21, ZBTB25, CST3, SYT17, MBIP, STRN4, MVB12A, COL13A1, AIMP2, CYCS,
HSH2D, GPX1, INTS14, STAC2, TRMT11, ANAPC15, MYC, TRMT1L, AFG1L, SPC25, SPC24, METAP2, CCDC66, TBC1D8, TBC1D9, MRPS35, TBC1D2, MRPS31, HSPA12B, SNUPN, FRMD4A, FRMD4B, LSM12, LSM10, LSM11,
PRPF38A, ALDH9A1, GATA2, GATA3, CCND1, CCND2, TAF13, LAMA1, LAMA4, TAF1A, TRIOBP, DYNLRB1, ABR, TEP1, TEX261, TEX264, SAMD9L, VSIG4, SH3BP2, CYB5D2, MAPK7, BCO2, PAF1, DTD1, AATF,
LMTK1, GNB1L, MFSD8, ABHD14B, INTS6L, MAP6D1, MAGI1, NGEF, GPBP1L1, BST2, ARLN, SMTNL2, ZNF267, LY6K, OCLN, TYW1, SPATA24, RUBCNL, CYC1, SCAMP4, TSPAN2, TSPAN6, TSPAN8, TSPAN9, ZNF446,
ZNF449, L3MBTL2, SERAC1, RASD2, AP1G1, BUD31, XKR4, FCMR, SCP2, HJURP, DOK1, DOK4, RAB3D, ARMC8, ARMC9, ARMC7, ODAD2, ARMC3, ACTL6A, RANGRF, HSPA4, CEP83, TTK, SFT2D1, DAP3,
TMEM192, FOXC1, SHROOM3, SHROOM2, MIOX, RPN1, RPN2, ASB3, ASB9, DMAC2, TMEM42, ZNF606, ZNF608, PIRT, GCK, GPCPD1, SEPHS2, PRELID3B, DLST, PAXX, SNAPIN, VASP, PAPOLG, ZSCAN32, ZSCAN31,
WDR62, ASRGL1, SKIC8, CFAP251, TONSL, KIF5B, IFNGR1, USP48, USP42, VAT1L, RPS7, VDAC3, VDAC2, VDAC1, MCM3AP, RPL28, RPL26, RPL21, RPL23, ATG5, ZUP1, MISO1, C3orf38, ACYP1, ACYP2,
ACSL4, ACSL5, TRIM38, AP1AR, NEDD4, NEURL4, DECR2, DECR1, COMMD9, COMMD2, ZMYM2, ZMYM4, ANO7, ANO1, ANO2, HIP1R, CHUK, ASH2L, RGMB, F11R, APOBEC3A, LPIN3, LPIN1, SLC1A4, SLC1A1,
SLC1A3, RSPH4A, MCUB, CCNL1, NOMO1, BAZ1A, ATRIP, GTF2IRD1, TBC1D30, TBC1D32, TRNAU1AP, TMEM126A, TMEM126B, TAF9B, SF3B5, SF3B4, RLIM, MCRIP1, EDRF1, ADD1, PKD2L2, CWC22, C9orf40, CARNMT1, C9orf43,
FMO3, CASZ1, JADE3, JADE2, JADE1, SHQ1, LSM3, KRT86, TSEN2, FAIM, STX10, STX17, STX16, MOSPD2, MOSPD1, PAN3, DPP8, DPP9, DPP7, HS1BP3, TMIGD1, STMN1, DNAAF1, CEP164, BCAN,
BCAM, CWF19L1, CWF19L2, DUSP8, DUSP6, RBL1, RBL2, HEY1, MTF1, TMLHE, SEMA4D, SP110, ACTA2, ZNF197, ZNF195, ZNF222, ZNF227, HOXC11, PLN, RTTN, OTUD4, HTRA2, UNC5CL, PEA15, BNC2,
BZW2, CRAMP1, RAD18, LINS1, TNNC1, LDB1, SPRY3, TRPC7, SEC62, HRNR, QTGAL, TPT1, FAM185A, MYH6, MYH7, MYH9, VGLL3, CADM4, VGLL4, MARF1, SATB2, CNNM3, CNNM4, PIP5K1C, PIP5K1A,
PHF12, GPR34, SUGT1, ZC3HAV1, RIPK4, SCEL, GK5, PTPDC1, NADK, PUS10, CTDSPL2, DIP2B, AHCYL1, AHCYL2, CAPN7, CAPN6, CAPN5, CAPN2, DLEU1, SEPTIN10, GRAMD2B, GRAMD2A, ZNF521, ZNF527, ZNF526,
ZNF524, ZNF529, C1GALT1, PIM1, GORAB, FKBP5, FKBP7, FKBP2, FKBP8, FKBP9, MAN2C1, LAT, TBCE, AK7, AK5, ETAA1, RCAN1, RCAN3, PARVA, BEND2, BEND3, GRAMD1A, YAP1, TUBGCP4, TUBGCP5,
KIF13A, TGDS, HPS4, HPSE, ARID1B, YIPF1, YIPF3, YIPF2, YIPF4, YIPF6, SPTAN1, LRRC75A, YPEL5, MRTFA, SAPCD2, EIF4E, EIF4B, HAT1, RRS1, RPL10A, KY, USP4, USP5, KRABD5, ZC3H7B,
TGIF1, LINGO2, PRPSAP2, NIN, MYO5B, MYO5A, FAM13B, FAM13C, SPMAP2, DARS2, STAT4, STAT3, STAT2, BMPR1B, MT3, SUCLG2, ALDOC, TMOD3, ZNF79, ZNF71, ZNF77, ZNF74, LNPK, ELFN2, FZR1,
BET1L, BTBD9, BTBD6, NOM1, NFIB, ACAP3, SELENOT, ATRN, NFIC, SELENOM, SELENOK, CAVIN1, SELP

Gene list: cell
The basic structural and functional unit of all organisms. Includes the plasma membrane and any external encapsulating structures such as the cell wall and cell envelope. (Gene Ontology, GO_0005623)
